Relations of Homo sapiens ZNF735 in curated interaction databases, through Pathway Commons

ZNF735 interacts with HEXIM1 (BioGRID) [PMID 29845934].